Transcription factor: TCF12 (transcription factor 12)
Species: Homo sapiens
Database: ChEA3 tissue library, breast
Content: genes co-expressed with the factor in samples of this tissue

Co-expressed genes (300):
RNF111 PJA2 FNDC3A POLR2M COL12A1 KIDINS220 PKD2 ZNF518B TRAPPC11 ZFYVE9 PIKFYVE LRP6 SOCS6 ADAM10 WDFY1 AFF1 NAB1 CRYBG3 FMNL2 ZNF106 ZNF770 KDM6A MTMR10 BMPR2 PTAR1
LAMC1 ZMYM4 ZFX ITGAV SERINC1 USO1 UBR1 AFF4 VCAN KIRREL1 SMARCAD1 SPRED1 KLF12 SEPTIN2 NF1 ADGRL2 MKLN1 TRIP12 UTRN RCBTB1 CLCN3 WDFY3 G3BP2 ABLIM1 PIK3C2A
LPGAT1 TNKS PBRM1 YTHDC2 IQGAP1 SPRED2 TMEM47 RBFOX2 LTN1 VPS13C BNIP2 LGR4 MAP3K4 FNDC3B WWC2 RFX7 CLIC4 BMP2K TP53BP1 PKN2 RAB8B GOLIM4 PTPN13 USP9X CTSO
DOCK4 RIC1 ATF2 FEM1C ATRN AHR RTL6 SCARB2 SEPTIN10 KLF3 GABPA GPNMB EFCAB14 BLTP1 TANC1 SESN3 FKBP9 MXRA5 MEF2A APPL1 TES RAB11FIP2 BIVM-ERCC5 SPRY2 FCHO2
CAMK2D MPDZ ZNF436 LATS1 ATF6 ACVR1 TENT2 JAG1 SKIC3 FBXO38 WNK1 EHBP1 MEX3C ZNF532 FYCO1 ETV5 ANKRD17 ZNF189 SECISBP2L ZFP91 COBLL1 COL5A2 WWTR1 MYH10 FEM1B
SGCE PAFAH1B1 FBXO30 EVC CHSY1 WLS MACF1 SEMA3D ITM2C CALU YAP1 LMAN1 ANTXR1 SAMD8 EDEM3 MAPK1 YTHDF3 CDK14 ARHGAP21 ANO6 MARCHF7 ARHGAP42 TMX3 HIPK3 PLS3
ATP2C1 PRICKLE1 USP25 FBN1 MIB1 DAPK1 WDR35 SASH1 MAP4K5 RAPGEF2 DDX3X BPNT2 SEPTIN11 BRWD3 ATP11B CFAP97 TFCP2 TMTC1 ATAD1 VPS13D RANBP2 NUP98 SLC71A1 GNAI1 LHFPL2
BTBD3 EOGT ST13 FSTL1 SPG11 QKI ASXL2 USP24 ZNF644 SPECC1L CTNNB1 MBNL2 TRAPPC8 CTTNBP2NL DENND5A ARHGAP24 APC CHM SLMAP CPEB4 XPR1 SNX18 MCC HMGA2 ICE1
DDX17 KIF13A WDR48 APP TRIM2 DST KIAA0232 ZNF197 AC090094.1 SDC2 SETBP1 NUDT4 SMAD4 USP34 TMEM248 TPM1 SNRK CDK17 ALS2 NBAS SPTBN1 CREB1 MFSD6 RLIM EIF4G3
ITM2B CHD9 RNF217 PIGN RGL1 ITPR1 MORC3 BLTP3B ZBTB38 RB1 GLT8D2 PPFIBP1 GLS CALD1 ARK2N CLDN12 RELCH RNF141 LYST TBC1D19 GALNT1 PAM CDH11 TASOR ABCA1
MSANTD4 ZBTB44 PDZD8 RIMKLB CGNL1 LAMB1 KIAA1217 FSBP PDPN FAM135A MPZL1 BACH1 AHCYL2 MOXD1 ITGB1 PCYOX1 SESTD1 FAT1 FGD6 BBX PEG10 FNBP1L TLN2 RNF152 RHOT1
GLIS3 ZNF260 ERC1 TRPC6 RYK PIBF1 PCM1 SETX CD2AP AQR EIF2AK3 FNIP2 CA8 ELMOD2 HOXA10-HOXA9 SH3PXD2A PALLD RNF144B TAB2 DYNC2H1 IRF2BP2 GASK1B DNAJC13 TMEM181 UHRF2
